LILRA3 (Homo sapiens): relations recorded in curated interaction databases

LILRA3 interacts with ALDH3B1 (BioGRID) [PMID 26186194]; CBX1 (HPRD) [PMID 17158748]; CBX5 (HPRD) [PMID 17158748]; DDX21 (HPRD) [PMID 17158748]; DEK (HPRD) [PMID 17158748]; DSC2 (BioGRID) [PMID 33961781]; EWSR1 (IntAct/BioGRID) [PMID 16189514]; H1-1 (HPRD) [PMID 17158748]; H1-2 (HPRD) [PMID 17158748]; H2AX (HPRD) [PMID 17158748]; H2BC10 (HPRD) [PMID 17158748]; H2BC4 (HPRD) [PMID 17158748]; H2BC6 (HPRD) [PMID 17158748]; H2BC7 (HPRD) [PMID 17158748]; H2BC8 (HPRD) [PMID 17158748]; H3-3A (HPRD) [PMID 17158748]; H3-3B (HPRD) [PMID 17158748]; HDAC1 (HPRD) [PMID 17158748]; HSPA6 (HPRD) [PMID 17158748]; JUP (BioGRID) [PMID 33961781]; LILRA1 (IntAct/BioGRID) [PMID 26186194, 28514442, 33961781]; LILRA6 (BioGRID) [PMID 33961781]; LILRB1 (IntAct/BioGRID) [PMID 26186194, 28514442, 33961781]; LILRB2 (IntAct/BioGRID) [PMID 26186194, 28514442, 33961781]; MACROH2A1 (HPRD) [PMID 17158748].
LILRA3 interacts with MYCBP2 (BioGRID) [PMID 26186194]; NARS1 (IntAct/BioGRID) [PMID 26186194, 28514442, 33961781]; PARP1 (HPRD) [PMID 17158748]; PHF14 (HPRD) [PMID 17158748]; PRMT5 (HPRD) [PMID 17158748]; RAN (HPRD) [PMID 17158748]; RCC1 (HPRD) [PMID 17158748]; TOP1 (HPRD) [PMID 17158748]; WDR77 (HPRD) [PMID 17158748]; XRCC5 (HPRD) [PMID 17158748]; XRCC6 (HPRD) [PMID 17158748].